Organism: Mus musculus
Source: miEAA, GO Annotations indirect mature

microRNAs (11):
mmu-miR-1192 mmu-miR-129-5p mmu-miR-1971 mmu-miR-1981-5p mmu-miR-466q mmu-miR-495-3p mmu-miR-590-3p mmu-miR-669n mmu-miR-709 mmu-miR-742-3p mmu-miR-758-3p

microRNA set: protein localization to site of double-strand break (GO:1990166)
